GO term: glyoxal metabolic process
Species: Drosophila melanogaster
Database: Gene Ontology annotations
Description: The chemical reactions and pathways involving glyoxal.
Identifier: GO:1903189
Synonyms: glyoxal metabolism
Parent terms: is a aldehyde metabolic process
Aspect: biological process
Evidence codes: IBA biological aspect of ancestor

Genes annotated directly (2):
- DJ-1alpha (DJ-1alpha): involved in, IBA
- dj-1beta (dj-1beta): involved in, IBA
